DNA repair (GO:0006281)
Caenorhabditis elegans, WormEnrichr library GO Biological Process 2018

Set type: genes annotated to a Gene Ontology biological process

Genes (93):
- lig-4 (DNA ligase IV)
- scc-1 (Sister chromatid cohesion protein 1)
- trr-1 (Transcription-associated protein 1)
- F21D5.5 (uncharacterized protein)
- pot-2 (Protection of telomeres homolog 2)
- brc-2 (DNA repair protein brc-2)
- F44B9.8 (putative replication factor C subunit 5)
- fan-1 (Fanconi-associated nuclease;Fanconi-associated nuclease 1 homolog)
- exo-3 (DNA-(apurinic or apyrimidinic site) endonuclease;exodeoxyribonuclease III)
- brc-1 (Breast cancer type 1 susceptibility protein homolog;RING-type E3 ubiquitin transferase BRCA1)
- agt-1 (Methylated-DNA--protein-cysteine methyltransferase)
- rcq-5 (ATP-dependent DNA helicase)
- rnh-2 (Ribonuclease H2 subunit A)
- com-1 (DNA endonuclease activator Ctp1 C-terminal domain-containing protein)
- dot-1.2 (Histone-lysine N-methyltransferase, H3 lysine-79 specific)
- ddb-1 (DNA damage-binding protein 1)
- let-363 (Target of rapamycin homolog)
- D1053.2 (Histone-lysine N-methyltransferase, H3 lysine-79 specific)
- rec-8 (Meiotic recombination protein rec-8)
- scc-2 (Nipped-B-like protein scc-2)
- xpg-1 (XPG (Xeroderma Pigmentosum group G) DNA repair gene homolog)
- smg-1 (Serine/threonine-protein kinase smg-1)
- evl-14 (Cnd1 domain-containing protein)
- dot-1.3 (Histone-lysine N-methyltransferase, H3 lysine-79 specific)
- dot-1.5 (Histone-lysine N-methyltransferase, H3 lysine-79 specific)
- tim-1 (Protein timeless homolog)
- dot-1.1 (Histone-lysine N-methyltransferase, H3 lysine-79 specific)
- mlh-1 (DNA mismatch repair protein S5 domain-containing protein)
- lig-1 (DNA ligase 1)
- coh-1 (Rad21/Rec8-like protein C-terminal eukaryotic domain-containing protein;Rad21_Rec8 domain-containing protein)
- gen-1 (GEN1 Holliday junction resolvase homolog)
- pold-1 (DNA polymerase delta catalytic subunit)
- cku-70 (Ku domain-containing protein)
- smrc-1 (SWI/SNF-related matrix-associated actin-dependent regulator of chromatin subfamily A-like protein 1 homolog)
- atl-1 (Serine/threonine-protein kinase ATR;non-specific serine/threonine protein kinase)
- K07C5.3 (PARP-type domain-containing protein)
- hmg-12 (High mobility group protein hmg-12)
- nse-1 (Phorbol-ester/DAG-type domain-containing protein)
- polk-1 (DNA polymerase kappa)
- him-6 (RecQ-like DNA helicase blm-1)
- tdpo-1 (Tyrosyl-DNA phosphodiesterase 1;UBC core domain-containing protein;putative tyrosyl-DNA phosphodiesterase)
- slx-1 (Structure-specific endonuclease subunit SLX1 homolog)
- ctf-4 (WDHD1/CFT4 second beta-propeller domain-containing protein)
- rps-3 (Small ribosomal subunit protein uS3)
- pole-1 (DNA polymerase epsilon catalytic subunit)
- cku-80 (ATP-dependent DNA helicase II subunit 2;Ku C-terminal domain-containing protein;Ku_PK_bind domain-containing protein)
- pcn-1 (Proliferating cell nuclear antigen)
- wrn-1 (ATP-dependent helicase wrn-1)
- msh-6 (DNA mismatch repair protein)
- rpa-1 (putative replication factor A 73 kDa subunit)
- msh-5 (MutS protein homolog 5)
- ercc-1 (ERCC1-like central domain-containing protein)
- nse-4 (Non-structural maintenance of chromosomes element 4)
- gtf-2H2C (General transcription factor IIH subunit 2)
- tdpt-1 (5'-tyrosyl-DNA phosphodiesterase)
- rfc-4 (Replication factor C subunit 4)
- him-14 (MutS protein homolog him-14)
- ztf-8 (C2H2-type domain-containing protein)
- mrt-2 (Cell cycle checkpoint protein RAD1 homolog mrt-2)
- mrt-1 (5' exonuclease Apollo)
- Y54E2A.4 (Activating signal cointegrator 1 complex subunit 3;SEC63 domain-containing protein)
- him-18 (SAP domain-containing protein)
- gtf-2H3 (General transcription factor IIH subunit 3)
- fcd-2 (FANCD2)
- mre-11 (Double-strand break repair protein mre-11)
- crn-1 (Flap endonuclease 1)
- msh-2 (DNA mismatch repair proteins mutS family domain-containing protein)
- ung-1 (Uracil-DNA glycosylase)
- dog-1 (Helicase ATP-binding domain-containing protein)
- xpa-1 (XPA C-terminal domain-containing protein)
- his-68 (Histone H2A)
- hus-1 (Checkpoint protein)
- hpr-9 (Cell cycle checkpoint control protein;Cell cycle checkpoint protein hpr-9)
- gtf-2H4 (General transcription factor IIH subunit 4)
- dot-1.4 (Histone-lysine N-methyltransferase, H3 lysine-79 specific)
- mnat-1 (CDK-activating kinase assembly factor MAT1)
- uev-1 (Ubiquitin-conjugating enzyme E2 )
- ubc-12 (NEDD8-conjugating enzyme ubc-12)
- rfc-3 (Replication factor C subunit 3)
- K02F3.12 (Putative ATP-dependent DNA helicase Q1)
- apn-1 (Apurinic-apyrimidinic endonuclease)
- rfc-2 (Replication factor C subunit 2)
- snfc-5 (SWI/SNF Subunit INI1 DNA binding domain-containing protein)
- pms-2 (Mismatch repair endonuclease PMS2)
- ubc-13 (Ubiquitin-conjugating enzyme E2 13)
- ubc-1 (Ubiquitin-conjugating enzyme E2 1)
- gtf-2H1 (BSD domain-containing protein)
- hpr-17 (uncharacterized protein)
- atm-1 (Serine/threonine-protein kinase ATM)
- xpc-1 (XPC (Xeroderma Pigmentosum group C) DNA repair gene homolog)
- exo-1 (Exonuclease 1)
- brd-1 (BRCA1-associated RING domain protein 1)
- nth-1 (Endonuclease III homolog)
